THAP11 (THAP domain containing 11)
Homo sapiens, ChEA3 tissue library, prostate

Content: genes co-expressed with the factor in samples of this tissue

Co-expressed genes (300):
WDR18, ABHD8, STOML2, PTGES2, TMEM250, PPP4C, ALYREF, YDJC, EMC8, CTU2, YIF1A, NCLN, MCRS1, ADISSP, WDR46, RBM42, MRPL4, MRM1, POLRMT, RPUSD1, ELAC2, HSPBP1, BTBD6, RTN4R, FANCG,
DDX28, PGAM1, MRPL11, AURKB, SAC3D1, DUS3L, ADRM1, TMEM203, PSMD3, BYSL, SNRPB, SENP3, EIF5A, PSMC4, MRPS12, PPP1R14B, DCAF15, TK1, WDR5, CHMP1A, LMNB2, CCT7, CDC34, IRAK1, CLPP,
TMUB1, SDHAF1, TMEM147, NPM3, VARS1, SSNA1, PFN1, DDX39A, RANGAP1, ERAL1, ACTR5, RAB35, SIVA1, CIAO2B, GIPC1, MCM5, POLD1, ZDHHC12, THOP1, CD320, CDCA4, WRAP53, PDF, POLR2C, CIAPIN1,
ENTR1, SARS2, KATNB1, NT5C3B, PTBP1, NT5C, MTFP1, TOMM40, SLC35B2, TEDC2, PPP1CA, TRAF2, HMBS, MRPL28, PLIN3, ZNF668, HPS6, NELFB, VKORC1, BCL2L12, POP7, PSMD2, LRR1, SLC61A1, FASTKD4,
LRFN4, SLX9, IFRD2, RILP, SGTA, SIRT6, RNF26, PHB1, ZMYND19, NOB1, SLC52A2, SHKBP1, TRIP13, CYC1, RIC8A, SLC27A4, DNAAF5, PSMB6, KARS1, NOC4L, ARMC6, SLC25A1, PAXX, AGPAT2, PUF60,
LRRC20, GPS1, SSRP1, CDC45, FLII, MTA2, ST6GALNAC4, RCC1L, UBE2S, VPS18, DOHH, YJU2, E2F1, PKM, CFL1, EIF6, DCPS, EIF3B, RNF126, PRMT5, TRIM28, EFTUD2, DNPH1, EXOSC5, DNAAF2,
ALKBH1, BSG, MRPL38, KIFC1, ABCF2, TIMM44, PSMA7, DYNC2I2, CDC20, C9orf40, AIP, XRCC6, COASY, RAE1, UBL4A, ABT1, SLC39A3, UCK1, SIGMAR1, RUVBL2, ZNF408, TARBP2, BABAM1, GAPDH, GTF3C5,
SLC4A2, MAP2K2, LSM7, TUBG1, MARS1, MRPS2, DGCR6L, CCT3, GTF2H4, FANCE, BCKDK, DHX16, CENPO, CCNE1, PSMG3, MCM2, RPS6KA4, PPM1G, MPDU1, FPGS, CHST14, CCT5, TACC3, CHTF8, EIF4H,
ZC3HC1, GOT2, FGFR4, SLC10A3, PMPCA, C1QL4, HDGF, DHX37, SNRPA, FEN1, TACO1, NDUFAF8, TPI1, FBL, TBL3, PPIL1, MRPS34, NUTF2, GJD3, EIF4A3, AP2M1, PRKAR1B, HACL2, RGS19, PGAM5,
KLF16, PSMD8, BOLA2B, PRMT1, SLC39A1, FADD, RPUSD2, TBCB, TUBB4B, TAF6, TMED1, ACD, MYBL2, MRPL10, LLGL1, SAE1, TYMS, BORCS6, ZNF787, SLBP, TUBB, BANF1, MAD2L1BP, DHCR7, DCTPP1,
PLK1, LSM2, PFAS, ESPL1, SH3GL1, GSS, DDX54, UBE2C, INTS5, RACGAP1, PDCD2L, POLE3, ALDOA, UBL7, AFG2B, ASF1B, COMTD1, CDK4, MRPS24, PHF5A, MRPL12, PEPD, COLGALT1, RPP25L, HDHD5,
DDX49, IMPDH1, VARS2, PRPF19, DAXX, SRSF9, G6PD, IMP3, GAL, RMI2, UBAC1, PSMG1, PSMD11, MRPS18B, FBXW5, MCM7, DDX56, SEPHS1, EIPR1, UNG, NOL6, PSMB5, RPS5, RAB5IF, MEPCE
